congenital myasthenic syndrome 20
Rattus norvegicus, Alliance of Genome Resources disease annotations

A congenital myasthenic syndrome characterized by autosomal recessive inheritance of severe hypotonia associated with episodic apnea that has material basis in homozygous or compound heterozygous mutation in the SLC5A7 gene on chromosome 2q12.

Identifier: DOID:0110661
Synonyms: CMS20; congenital myasthenic syndrome 20 presynaptic
Parent terms: is a autosomal recessive disease; is a congenital myasthenic syndrome
Evidence codes: IEA electronic annotation

Associated genes (1):
- Slc5a7 (solute carrier family 5 member 7): implicated via orthology, IEA based on SLC5A7 (Hsa)
